Gene set: Mycobacterium avium-intracellulare Infection
Species: Homo sapiens
Database: Harmonizome dataset HuGE Navigator Gene-Phenotype Associations
Set type: phenotype
Association: gene-phenotype associations by automated GWAS curation
Measurement: genetic association by text-mining

Genes (12):
- HLA-DRB1 (major histocompatibility complex, class II, DR beta 1)
- HLA-DQB1 (major histocompatibility complex, class II, DQ beta 1)
- TNF (tumor necrosis factor)
- SLC11A1 (solute carrier family 11 member 1)
- HLA-DMA (major histocompatibility complex, class II, DM alpha)
- VDR (vitamin D receptor)
- IL12RB1 (interleukin 12 receptor subunit beta 1)
- TLR2 (toll like receptor 2)
- IL6 (interleukin 6)
- HLA-B (major histocompatibility complex, class I, B)
- HLA-A (major histocompatibility complex, class I, A)
- IFNGR1 (interferon gamma receptor 1)
